negative regulation of border follicle cell migration
Drosophila melanogaster, Gene Ontology annotations

Any process that stops, prevents or reduces the frequency, rate or extent of border follicle cell migration.

Identifier: GO:1903687
Parent terms: is a negative regulation of epithelial cell migration; is a regulation of border follicle cell migration
Regulates: negatively regulates border follicle cell migration
Aspect: biological process
Evidence codes: IMP mutant phenotype

Genes annotated directly (2):
- CG32066 (uncharacterized protein): involved in, IMP PMID:39453414
- Ptpmeg (Protein tyrosine phosphatase Meg): involved in, IMP PMID:25263444
